abnormally localised actin filament
Xenopus laevis, Xenbase phenotype annotations

An abnormally localised actin filament.

Identifier: XPO:0131561
Synonyms: abnormal position of actin filament

Genes whose perturbation gives this phenotype (6):
- krasl.L (KRAS proto-oncogene, GTPase like L homeolog): mRNA injection PMID:34111402
- sfrp5.L (secreted frizzled-related protein 5 L homeolog): morpholino injection PMID:18981481
- adprhl1.S (ADP-ribosylhydrolase like 1 S homeolog): CRISPR PMID:32726316
- krasl.S (KRAS proto-oncogene, GTPase like S homeolog): mRNA injection PMID:34111402
- sfrp5.S (secreted frizzled-related protein 5 S homeolog): morpholino injection PMID:18981481
- adprhl1.L (ADP-ribosylhydrolase like 1 L homeolog): CRISPR PMID:32726316
